Organism: Homo sapiens
Source: MSigDB 2026.2.Hs, Human Phenotype Ontology

Members (312):
ABCB11, ABCB4, ABCC2, ABCD1, ABCD3, ACADVL, ADAMTS13, ADAR, ADK, AGR2, AK2, AKR1D1, ALDOA, ALDOB, ALG6, ALG8, AMACR, AMOTL1, ANK1, ANKRD11, ANKS6, AP1B1, AP1S1, APC2, ARG1,
ARL13B, ASAH1, ATP11C, ATP6AP1, ATP6AP2, ATP7A, ATP7B, ATP8B1, BAAT, BCAP31, BCS1L, BLVRA, BRCA1, BRCA2, CA5A, CALR, CASK, CASR, CDAN1, CDIN1, CDKN1B, CDKN2A, CEP83, CILK1, CLDN1,
COG6, COG7, COX4I2, CPA1, CPOX, CTCF, CTRC, CYP27A1, CYP7A1, CYP7B1, DCDC2, DEF6, DGUOK, DHCR7, DHFR, DHRSX, DNASE2, DPAGT1, DUOX2, DUOXA2, DZIP1L, EARS2, EIF2AK3, EPB41, EPB42,
EPCAM, ETFA, ETFB, ETFDH, F5, FARSB, FCGR3B, FGA, FH, FLI1, FLNA, FOCAD, FOXE1, G6PD, GALE, GALK1, GALM, GALT, GCLC, GFM1, GH1, GLI2, GLIS3, GLRX5, GNAS,
GNB2, GPI, GPR35, GYPC, HADHA, HADHB, HBB, HBG2, HESX1, HK1, HMGCL, HNF1B, HSD17B4, HSD3B7, HTRA2, HYOU1, IARS1, IER3IP1, IFIH1, IFT140, IFT172, IFT54, IFT56, IL12A, IL12RB1,
IL18BP, IL2RG, INSR, IRF5, ITPR3, IYD, JAG1, JAK2, KCNN4, KDM6B, KIF12, KIF23, KLF1, KMT2D, KMT2E, KRAS, KRT18, KYNU, LBR, LHX3, LHX4, LIPA, LPL, LRP5, LRRC7,
LSM11, LSM7, LYN, LYST, MARS1, MCCC1, MED12, MMACHC, MMEL1, MPV17, MST1, MTR, MYO5B, NAA10, NBAS, NEK8, NEUROG3, NKX2-1, NKX2-5, NOTCH2, NOTCH3, NPC1, NPC2, NPHP3, NR1H4,
NSD1, OCLN, OPLAH, OTX2, PALB2, PALLD, PARS2, PAX8, PCSK1, PEPD, PEX1, PEX10, PEX11B, PEX12, PEX13, PEX14, PEX16, PEX19, PEX2, PEX26, PEX3, PEX5, PEX6, PFKM, PGM1,
PHKA2, PHKG2, PIEZO1, PIGA, PKD2, PKHD1, PKLR, POLG, POLG2, POMC, POU1F1, POU2AF1, PPP2R5C, PRF1, PRKAR1A, PRKCSH, PROP1, PRPS1, PRSS1, PRSS2, PSKH1, PTCRA, PTPN3, RAB27A, RABL3,
RBCK1, RCC1, RFX6, RHAG, RHCE, RHD, RINT1, RNASEH2A, RNASEH2B, RNASEH2C, RNU4ATAC, RNU6ATAC, RNU7-1, ROS1, SAA1, SAMHD1, SC5D, SCO2, SEC23B, SEC63, SEMA4D, SERPINA1, SHPK, SKIC3, SLC10A1,
SLC16A2, SLC25A13, SLC26A4, SLC2A1, SLC2A2, SLC30A10, SLC37A4, SLC44A1, SLC4A1, SLC51A, SLC51B, SLC5A5, SLCO1B1, SLCO1B3, SMAD4, SMPD1, SP110, SPIB, SPINK1, SPINK5, SPOP, SPOUT1, SPTA1, SPTB, SPTBN1,
STX11, STXBP2, TBX19, TCF4, TCP1, TFAM, TG, TJP2, TMEM63B, TMEM67, TNFSF15, TNPO3, TP53, TPI1, TPO, TREX1, TRHR, TRMU, TRPV6, TSHB, TSHR, TULP3, UBR1, UGT1A1, UNC13D,
UNC45A, UROS, USP53, VIPAS39, VMA22, VPS33B, VPS50, WDR35, WDR83OS, YARS1, ZFYVE19, ZNF699

Set: HP_CHOLESTASIS
Cholestasis. Impairment of bile flow due to obstruction in bile ducts. [https://orcid.org/0000-0002-0736-9199]
Exact source: HP:0001396
